Marfan Syndrome
Homo sapiens, Comparative Toxicogenomics Database

Identifier: MESH:D008382

Marker or mechanism genes (9):
- CAT (catalase): PMID 25101153
- FBN1 (fibrillin 1): PMID 15235604, 17657824, 18178469, 18212506, 19430350
- LAMC1 (laminin subunit gamma 1): PMID 25101153
- MMP2 (matrix metallopeptidase 2): PMID 18178469
- MMP9 (matrix metallopeptidase 9): PMID 18178469
- NOS2 (nitric oxide synthase 2): PMID 25101153
- SOD1 (superoxide dismutase 1): PMID 25101153
- SOD2 (superoxide dismutase 2): PMID 25101153
- TGFBR2 (transforming growth factor beta receptor 2): PMID 15235604
